microRNA set: lymphoid progenitor cell differentiation (GO:0002320)
Species: Homo sapiens
Database: miEAA, GO Annotations indirect mature

microRNAs (21):
- hsa-miR-324-3p
- hsa-miR-147a
- hsa-miR-595
- hsa-miR-6818-5p
- hsa-miR-335-5p
- hsa-miR-567
- hsa-miR-6882-3p
- hsa-miR-223-5p
- hsa-let-7i-5p
- hsa-miR-26b-5p
- hsa-miR-1913
- hsa-miR-6867-5p
- hsa-miR-1292-3p
- hsa-miR-548az-5p
- hsa-miR-4781-3p
- hsa-miR-6887-3p
- hsa-miR-1471
- hsa-miR-297
- hsa-miR-7108-3p
- hsa-miR-4313
- hsa-miR-548t-5p
